Organism: Homo sapiens
Source: Harmonizome dataset CTD Gene-Disease Associations
Set type: disease
Association: gene-disease associations by manual literature curation
Measurement: association by literature curation

Genes (280):
BCAT1, LMCD1, FHL1, TGFB2, CASP7, FABP3, ABCA1, SERPINE1, CLU, MCL1, ABCB4, TNF, TGM2, RND1, PTGS2, TAP1, CTSB, SPP1, CD44, CASP3, HSPA2, PPP1R2, TUFM, HEXA, DAG1,
EDEM1, STAT3, FAS, SMAD2, ARF4, BAX, HOPX, B4GALT1, CITED2, JUN, ABHD2, PPARA, ABCG2, CTSL, TPM1, EGFR, SPSB1, CALR, MTSS1, HMGCR, SORL1, DCTN5, ZFP36L2, CYBA, ASPH,
IGFBP7, FOS, CCL2, MYC, SRM, ALDH7A1, CSK, SERPING1, GPX3, HSPA1B, PVR, SERPINA3, ADD3, GEM, SOCS3, CTNNB1, CRYAB, NOL3, IL6, TIMP1, ABCB1, SLC44A2, LCN2, MAPT, TUBB6,
VCAN, CTSD, IRF7, NFKBIZ, VCAM1, DHRS3, RBP4, FKBP4, UBC, SOX4, LIN7B, TUBB, NOS2, CYCS, IGFBP3, RXRA, HERPUD1, STC2, NUS1, AP3M1, EGR1, GPNMB, ARHGAP24, GNS, BUB3,
CUX2, ABLIM3, EDN1, SERPINH1, UAP1, UBE2J1, ABHD6, TIFA, GJA1, FNTA, RFTN1, MEN1, RNASET2, CCNG2, SNRPB, MTCH2, BCL2, ENC1, ETF1, RBM24, SRPRB, NOS3, NEFH, HDAC1, CKB,
ALDH1A1, KIF3A, MDM2, MGP, AKT1, IFRD1, NRP1, LMNA, MAPK8, CASP9, CDKN1A, NAB1, UCK2, CYP1B1, MMP14, TAGLN, FLT1, NUDT4, RANGAP1, FDFT1, MAPK3, LBH, DPP7, GADD45G, MEST,
NAV2, MAPK1, BCL2L1, CLIP1, ATF3, CSE1L, CES2, SOD1, TOMM20, HBEGF, PSIP1, TCF3, RCAN2, TGFBR2, SET, RELA, ADCY7, MAFF, ATP2A2, LDHA, PLA2G4A, RGS2, CAVIN3, HFE, EMP2,
GLUL, CASP6, CBLB, CACYBP, ITGB1, FCGR2A, TM7SF2, RIPK2, PCTP, SERPINB9, THBS1, MXI1, ANXA2, ABHD4, ST3GAL5, SLCO4A1, NFIC, OGA, HTRA2, ANXA5, IFNGR2, ELL2, SORBS1, CXADR, CCNL1,
ACTN1, CCN1, FZD2, LAMB1, GLDC, PEPD, CCND3, CCNB2, PALLD, PSMA5, STAT2, TP53, BIRC5, GOT2, CAT, RAMP1, MRPL51, PTPN6, PSMB2, IFITM1, ITIH3, ZBTB16, LGALS3BP, RBM3, ERBB2,
COQ8A, LAMP2, PSMA1, HSPA5, SP1, NINJ1, ATF4, HOXA3, ACTB, CLK1, WARS1, HMG20A, WIPI1, SDF2L1, C3, CAV1, CD14, MX1, CYP26B1, PSMB9, UCP2, KLHL41, ALDH1B1, TUBB2A, TRAF7,
MINDY3, SQSTM1, PAPSS2, SLC25A4, CFH, MVP, HSP90AA1, NHERF1, APP, TNNI3, PCNA, ALDH2, CP, MAP2K3, S1PR1, SLC35B4, MUC1, MRPS23, AK4, ALDH3A2, XPA, COL6A3, GSTA4, SOD2, MAP3K8,
PHLDA3, SLCO2B1, DBP, AMZ2, RNF126

Gene list: Musculoskeletal Diseases
Link: http://ctdbase.org/detail.go?type=disease&acc=MESH:D009140
